EZH2 keratinocyte hg19
Homo sapiens, Enrichr library ENCODE TF ChIP-seq 2015

Set type: target genes near binding peaks of a transcription factor in ChIP experiments
Resource: http://genome.ucsc.edu/ENCODE/downloads.html

Genes (1999):
A1CF, AADACL2, AASS, ABCA13, ABCA2, ABCB4, ABCC13, ABCD2, ABHD1, ABHD15, ABLIM2, ACE, ACER1, ACOXL, ACR, ACSS3, ACTA2, ACTL6B, ACTN2, ACTN3, ACTR3C, ACVRL1, ADAM11, ADAM23, ADAM7,
ADAMTS16, ADAMTS20, ADAMTS3, ADAMTSL1, ADAMTSL4, ADARB2, ADCY2, ADCY8, ADD3, ADGRB2, ADGRD1, ADIPOQ, ADM2, ADORA2A-AS1, ADRA2A, ADRA2B, ADRB3, ADTRP, AEBP1, AFF2, AGAP2-AS1, AGGF1, AGTR1, AJAP1, AK3,
AK5, AKAP19, AKAP4, AKR1E2, AKR7L, AKTIP, ALDH1A2, ALDH1L1, ALDH3A1, ALDH3B1, ALDH5A1, ALDH6A1, ALG14, ALKAL1, ALKAL2, ALKBH1, ALOX15, AMACR, AMIGO1, ANGPT1, ANGPT4, ANGPTL4, ANKRD18DP, ANKRD26P3, ANKRD29,
ANKRD45, ANKRD55, ANKS1B, ANO2, ANO3, ANO5, ANO7, ANP32A-IT1, ANXA2P1, AOAH, AOX1, AP3B2, AP3M2, APBB1IP, APH1A, APOA5, APOB, APOBEC3B, APOBEC3H, APOE, APOL1, APP, ARHGAP24, ARHGAP25, ARHGAP6,
ARHGEF15, ARHGEF9, ARID4A, ARL10, ARL11, ARL5C, ARLN, ARMC3, ARMCX3, ARMCX4, ARPP21, ARRDC5, ART5, ARTN, AS3MT, ASB17, ASB4, ASB5, ASCL3, ASCL4, ASPDH, ASPNAT, ASRGL1, ASS1, ASXL3,
ATL1, ATOH7, ATP13A4, ATP1B4, ATP5MC2, ATP5MC3, ATP6V0E2, ATP6V1B2, ATP6V1C1, ATRNL1, ATXN3L, AZU1, B3GALNT1, B3GALT1, B3GALT5-AS1, B3GNT7, B4GALNT2, B4GALNT4, B4GALT2, BABAM1, BACH1, BAGE, BAGE2, BAGE3, BAGE4,
BAGE5, BATF3, BBS4, BCL2, BCL2L14, BCL6B, BCRP2, BDNF, BEX1, BHLHA9, BHMT, BHMT2, BICC1, BICDL3P, BID, BIK, BLNK, BMAL1, BMF, BMP3, BMP6, BMP8A, BPI, BRD4, BRINP1,
BST1, BTBD18, BTN1A1, BUB1B, C10orf95, C11orf42, C12orf56, C12orf57, C15orf62, C18orf32, C18orf54, C1orf115, C1orf216, C1QL3, C1QTNF12, C1QTNF7, C22orf15, C22orf42, C2CD4B, C2orf72, C3, C3orf80, C4orf33, C5orf46, C5orf52,
C7, C8A, C8B, C8orf34, C8orf48, CA11, CA3, CA8, CABP4, CABP7, CACHD1, CACNA1A, CACNA2D3, CACNG2, CALB2, CALCA, CALHM5, CALML3, CAMK1D, CAMK4, CAMKV, CAMTA1, CAND2, CAPN13, CAPN9,
CARMIL3, CARS2, CASC16, CASP5, CATSPERT, CBLL2, CBLN1, CBR3, CCDC110, CCDC166, CCDC169, CCDC169-SOHLH2, CCDC17, CCDC170, CCDC178, CCDC180, CCDC185, CCDC198, CCDC39, CCDC63, CCDC69, CCL14-CCL15, CCL15, CCL17, CCL27,
CCR2, CCT7, CD19, CD2BP2, CD300A, CD302, CD48, CD72, CD79B, CD8B, CDC27, CDH3, CDH5, CDH6, CDK20, CDK2AP2, CDK5R2, CDKL2, CECR2, CELF5, CELSR3, CENPM, CEP120, CEP85L, CES1P1,
CETP, CFAP161, CFAP65, CFAP73, CFAP74, CFAP95, CFD, CFTR, CH25H, CHADL, CHD5, CHDH, CHGB, CHMP4A, CHMP7, CHN1, CHRDL1, CHRM5, CHRNA3, CHRNB2, CHRNB4, CHST14, CHST6, CHST8, CHSY3,
CIART, CIC, CIDEA, CILP, CIMAP1A, CIMIP1, CIMIP2C, CIRBP, CIZ1, CKAP5, CLCNKA, CLDN3, CLDN7, CLDND2, CLEC1B, CLEC2L, CLGN, CLK3, CLPSL2, CLRN2, CLVS2, CMC1, CMKLR2, CMTM2, CNFN,
CNGA4, CNN1, CNOT1, CNPY1, CNPY3, CNTD1, CNTN4, CNTNAP2, CNTNAP5, COL19A1, COL1A1, COL21A1, COL24A1, COL4A3, COL4A4, COL4A5, COL4A6, COL5A3, COL6A1, COL6A5, COL9A3, COX16, COX4I2, CPE, CPNE5,
CPNE7, CPT1B, CPVL, CPZ, CRACDL, CRAT, CRBN, CREG2, CRH, CRHR2, CRISPLD2, CRNKL1, CRTAM, CRY2, CRYAB, CRYGD, CSDC2, CSPG4, CST6, CSTPP1, CTHRC1, CTNNA3, CTPS2, CTSL, CUX2,
CXCL10, CXCL13, CXCL16, CXCL17, CXCR4, CXXC5, CYB5R2, CYB5R4, CYP1A1, CYP2J2, CYP2U1, CYP4F22, CYP7B1, CYSRT1, CYYR1, DACT2, DAOA, DAPK1, DBNDD2, DBT, DBX2, DCAF12L2, DCLK1, DCLK2, DCX,
DEFB126, DEFB132, DELEC1, DERL3, DES, DEUP1, DGAT2L6, DGCR5, DGKG, DIAPH3, DIO3, DIPK1B, DIPK1C, DIRAS1, DIRAS3, DISC2, DKK2, DKKL1, DLEC1, DLEU1, DLEU7, DLGAP1, DMC1, DMGDH, DMRTA2,
DNAAF11, DNAH10, DNAH11, DNAH14, DNAH5, DNAH9, DNAI1, DNAJC10, DNAJC5G, DNAJC6, DNAJC8, DNM1P46, DOC2GP, DOCK3, DOK5, DOK7, DOLPP1, DPEP3, DPF3, DPM1, DPY19L1, DPY19L2, DPY19L2P2, DPY19L2P4, DPYD,
DPYS, DPYSL3, DRD1, DRD2, DTNB, DTX1, DUSP15, DUSP26, DYDC1, DYDC2, DYNLT3, DYNLT5, E2F4, EBF2, ECRG4, EDIL3, EDN3, EEF1A2, EFCAB11, EFCAB13, EFCAB7, EFCC1, EFEMP2, EFHC2, EFNA4,
EGFL6, EIF2AK3, EIF3E, EIF3H, EIF4E1B, EIF4EBP2, ELAC1, ELANE, ELAVL3, ELFN2, ELOC, EMBP1, EML6, ENPP1, ENPP2, ENPP5, ENTPD3, ENTREP2, EPHA3, EPHA6, EPO, ERGIC2, ERICH3, ERICH4, ERLEC1,
ESF1, ESM1, ESPN, ESPNP, ESX1, ETFBKMT, ETS1, ETV7, EXOC3L2, EXOSC2, EXT2, EXTL1, EYA1, F5, FAAH, FABP3, FABP7, FADS6, FAH, FAHD1, FAIM2, FAM110B, FAM120A2P, FAM131B, FAM149A,
FAM153CP, FAM169BP, FAM184A, FAM184B, FAM20A, FAM219A, FAM221B, FAM222B, FAM228A, FAM47E, FARP1, FASTKD3, FAT4, FBXO22-AS1, FBXO39, FBXO40, FBXO47, FCGRT, FCRL2, FEZF2, FFAR2, FGA, FGD3, FGF13, FGF3,
FGF5, FGF7, FGL2, FIGNL2, FILIP1L, FIMP1, FKBP7, FLJ16779, FLJ22184, FLJ41941, FLJ45079, FLJ46066, FLT1, FLT4, FMNL1, FMNL3, FNDC1, FNDC4, FNDC8, FOXC1, FOXO4, FOXRED2, FPR3, FREM3, FRG1BP,
FRMD3, FRMPD1, FRY, FSCN2, FSTL1, FSTL5, FUCA1, FUT5, FXYD6-FXYD2, FZD1, FZD4, FZD7, G0S2, GAB3, GABRB1, GABRD, GABRG3, GADL1, GALNT12, GALNT15, GALNT5, GALNT8, GALNT9, GALNTL6, GALR1,
GATA5, GBE1, GBGT1, GBP2, GBP3, GCAT, GCFC2, GCKR, GCNT3, GDAP1L1, GEMIN8, GET3, GFAP, GFI1B, GFRA3, GGACT, GGT1, GIMAP7, GIP, GIPC2, GJA4, GJC1, GLDC, GLRA2, GLS2,
GLT1D1, GLYATL3, GMNC, GMPR, GNA14, GNAT1, GNAT3, GNG13, GNMT, GOLGB1, GOLM1, GOT1L1, GPC3, GPC6, GPD1, GPM6A, GPR139, GPR148, GPR26, GPR27, GPR6, GPR62, GPR68, GPR78, GPR88,
GPRASP2, GPX5, GPX7, GRAMD1B, GREB1, GRHL2, GRIK1-AS1, GRIK2, GRIN2A, GRIN3A, GSC2, GSDME, GSPT1, GSTM3, GSTM4, GUCY1A1, GUSBP5, GXYLT2, GYG2, GZMA, H19, H2AC7, H2BC7, H3-3B, H3C4,
H4C13, HAAO, HABP4, HAGH, HAMP, HAP1, HAPLN1, HAPLN2, HAR1B, HAS1, HAS2, HAS2-AS1, HAUS4, HBD, HCRTR1, HDAC9, HECW1, HELT, HERC6, HES7, HHAT, HHIPL1, HIF3A, HIGD2B, HINT2,
HLA-DQA1, HLA-H, HLA-L, HMOX1, HMSD, HNRNPA1L2, HNRNPUL1, HOMEZ, HOXA3, HPCAL4, HPGD, HPS3, HRK, HS3ST4, HSD17B11, HSD17B2, HSD3B1, HSF4, HSPA12B, HSPB8, HVCN1, HYMAI, ICAM1, IFNA22P, IFNW1,
IFTAP, IGSF11, IGSF21, IKZF3, IL10RA, IL12RB2, IL15, IL15RA, IL17A, IL17D, IL2RA, IL34, IL36A, IL7, IMMP1L, IMPACT, INF2, ING4, INGX, INPP5J, INTS4, INTS4P1, IPO5, IQCF6, IQGAP2,
IQSEC3, IRF5, IRX6, ISX, ITGA4, ITGA7, ITGA8, ITGAL, ITGAM, ITGB3BP, ITIH5, ITPKB, ITPRIP, ITPRIPL2, IVD, JAM3, JCAD, JHY, JPH1, JPH3, JTB, KATNAL2, KBTBD11, KBTBD6, KCNA1,
KCNA4, KCNA6, KCNC3, KCND2, KCND3, KCNE4, KCNH7, KCNJ10, KCNK13, KCNMB2, KCNN1, KCNN2, KCNN3, KCNQ1, KCNQ1DN, KCNQ2, KCNQ5, KCNS2, KCNV1, KCP, KCTD14, KCTD19, KDM4A, KDM5C, KDR,
KHDC1, KHDRBS2, KIAA0408, KIAA1210, KIAA1755, KIF19, KIF7, KIRREL2, KIT, KL, KLC2, KLF15, KLHDC9, KLHL34, KLHL35, KLK5, KLRD1, KPNA1, KPNB1, KRR1, KRT19, KRT23, KRT38, KRTAP1-1, KRTAP11-1,
KRTAP12-1, KRTAP12-3, KRTAP13-2, KRTAP19-3, KRTAP19-6, KRTAP4-1, KRTAP9-2, KSR2, KY, L1TD1, L3MBTL3, LAMA3, LAMC3, LAMP3, LAMTOR5, LARGE2, LARP4, LBR, LCAT, LCE2D, LCN15, LDLRAD2, LDLRAD4, LEP, LFNG,
LGALS2, LGR6, LHCGR, LHFPL1, LHFPL3, LHFPL4, LHX5, LILRB5, LINC00028, LINC00112, LINC00114, LINC00160, LINC00272, LINC00304, LINC00475, LINC00515, LINC00652, LINC00670, LINC00951, LINC01548, LINC01549, LINC01555, LINC01558, LINC01559, LINC02249,
LINC02389, LINC02694, LINC02716, LINC02860, LINC02872, LINC02897, LINC02908, LINC03033, LINC03042, LMO1, LMTK3, LMX1B, LNPK, LNX1, LOC100126784, LOC100127888, LOC100127983, LOC100128023, LOC100128054, LOC100128264, LOC100128640, LOC100128682, LOC100128811, LOC100129387, LOC100129427,
LOC100129534, LOC100129845, LOC100130015, LOC100130386, LOC100130581, LOC100131089, LOC100131234, LOC100131320, LOC100131366, LOC100132146, LOC100132215, LOC100192378, LOC100192426, LOC100286979, LOC100288524, LOC100289255, LOC100499194, LOC100499484, LOC100505483, LOC100505658, LOC100505718, LOC100505875, LOC100506136, LOC100506388, LOC100507043,
LOC100507066, LOC100507244, LOC100507266, LOC100507401, LOC100616668, LOC143188, LOC144817, LOC146481, LOC149837, LOC151300, LOC157381, LOC200726, LOC201477, LOC253962, LOC254099, LOC283089, LOC283392, LOC283624, LOC283683, LOC283888, LOC284276, LOC284576, LOC284578, LOC284648, LOC285456,
LOC286186, LOC286189, LOC339666, LOC340037, LOC387646, LOC388942, LOC389023, LOC389033, LOC389043, LOC389332, LOC389493, LOC389705, LOC392232, LOC400456, LOC400548, LOC401109, LOC407835, LOC440117, LOC440288, LOC441177, LOC442421, LOC494141, LOC494558, LOC554201, LOC641467,
LOC643037, LOC643201, LOC644145, LOC644554, LOC646214, LOC646268, LOC646278, LOC648809, LOC727710, LOC727915, LOC728012, LOC728606, LOC728739, LOC728978, LONRF3, LPAR5, LPIN2, LRAT, LRFN3, LRG1, LRIG1, LRP10, LRRC10B, LRRC14B, LRRC2,
LRRC32, LRRC36, LRRC4C, LRRC56, LRRC8D, LTC4S, LTF, LURAP1L, LUZP2, LY6H, LY6S-AS1, LY86-AS1, LYNX1, LYPD5, LYRM9, LZTS3, MAB21L1, MACROH2A2, MADCAM1, MAGED2, MAGI2, MAJIN, MALL, MAN2A2, MANBA,
MANEAL, MAP1B, MAP2K6, MAP6, MAP9, MARCHF1, MARCKSL1, MARVELD2, MAT1A, MATK, MATN3, MATN4, MBOAT4, MC4R, MCEMP1, MCF2L-AS1, MCF2L2, MCFD2, MCHR1, MCIDAS, MCM9, MCOLN3, MCTP1, MDGA1, MDGA2,
MDK, MDP1, MDS2, MED12L, MED6, MEGF10, MEGF6, MEIOC, MEIS1, MEIS3, MEOX2, MEP1B, MESP2, METTL24, MGAT4A, MGC16703, MGC2889, MIF-AS1, MIGA2, MIMT1, MIR106B, MIR1203, MIR1226, MIR1248, MIR1280,
MIR1324, MIR145, MIR1471, MIR148A, MIR150, MIR152, MIR1539, MIR155HG, MIR15B, MIR16-2, MIR181C, MIR181D, MIR184, MIR190B, MIR193A, MIR202, MIR216B, MIR23C, MIR29B1, MIR3136, MIR3150A, MIR3150B, MIR3153, MIR3199-1, MIR3199-2,
MIR34C, MIR3649, MIR365A, MIR3687, MIR374C, MIR3939, MIR3978, MIR421, MIR4266, MIR4291, MIR4456, MIR448, MIR4488, MIR4490, MIR4520-1, MIR4520-2, MIR4536-1, MIR4634, MIR4647, MIR4672, MIR4673, MIR4693, MIR4707, MIR4710, MIR4721,
MIR4750, MIR4763, MIR4787, MIR4788, MIR4792, MIR4797, MIR4801, MIR4803, MIR486-1, MIR490, MIR500A, MIR510, MIR518F, MIR539, MIR548AI, MIR548D2, MIR596, MIR620, MIR767, MIRLET7A2, MIRLET7BHG, MIRLET7D, MIRLET7G, MIXL1, MKNK1,
MLLT10P1, MLPH, MMD, MMP11, MMP24, MMP8, MNAT1, MNDA, MNX1, MNX1-AS1, MOBP, MOCOS, MOCS1, MOGAT1, MORC2-AS1, MORN3, MORN4, MOS, MPV17L, MPV17L2, MROCKI, MROH7, MROH7-TTC4, MRPS35, MS4A6A,
MSC, MSH4, MSX2P1, MT1B, MT1F, MT1IP, MT1L, MT3, MTARC2, MTCL1, MTNR1A, MTNR1B, MTRR, MX2, MXD1, MXRA5, MYB, MYBPC2, MYEOV, MYLK-AS1, MYO15B, MYOCD, MYOD1, MYOZ1, MYRF,
NAALADL2, NADK, NAE1, NAGLU, NALF1, NALF2, NAP1L2, NAP1L3, NAPEPLD, NAPG, NAT1, NAV1, NBL1, NCAM2, NCCRP1, NDNF, NDRG4, NDST4, NDUFAF5, NDUFS2, NDUFS4, NDUFS6, NECAP1, NECAP2, NEFM,
NES, NETO1, NEUROD4, NGB, NHSL1-AS1, NHSL2, NID2, NIM1K, NIN, NINJ2, NIPSNAP3B, NKAIN4, NKAPL, NKX1-2, NMBR, NMNAT2, NMU, NMUR1, NOBOX, NOC2L, NOD2, NOL4L, NOS2, NOTCH3, NOTUM,
NOVA1, NOX1, NPBWR1, NPFFR1, NPL, NPM2, NPPC, NPY2R, NR0B1, NR3C1, NR4A1, NRAD1, NRADDP, NRCAM, NREP, NRG3, NRK, NRROS, NRSN2, NRTN, NRXN1, NSG1, NT5C2, NT5M, NTN1,
NTN3, NTSR2, NUDT10, NUDT16L2P, NXPH2, OPALIN, OR10G2, OR10T2, OR10Z1, OR1L1, OR1N2, OR2AE1, OR2B2, OR4D1, OR4D5, OR4F6, OR51G1, OR6Y1, OR8B3, OR8D2, OR8G1, OR8I2, OR9A2, OTOP2, OTOP3,
OXCT2, OXGR1, P2RX5, P2RX5-TAX1BP3, P2RX7, P2RY6, P3H4, P4HA3, P4HB, P4HTM, PABPC1L2A, PABPC3, PABPC4L, PABPN1L, PACSIN1, PAIP1, PAK1, PAK5, PALD1, PALM2AKAP2, PANK1, PAPLN, PAPOLB, PAPSS2, PAQR3,
PAQR9, PART1, PATE4, PATL2, PCAT4, PCDH10, PCDH17, PCDH19, PCDHA6, PCDHAC1, PCDHB1, PCDHB19P, PCDHB8, PCDHGB1, PCDHGC4, PCNA, PCNA-AS1, PCOLCE2, PCOTH, PCP4L1, PCSK1, PCSK6, PDCD2, PDE10A, PDE1A,
PDE4D, PDE6C, PDGFRL, PDYN, PDZRN4, PELI3, PEPD, PEX11A, PEX5, PF4V1, PFKM, PGAP4, PGBP, PGC, PGF, PGLYRP4, PGM5, PGP, PHACTR1, PHACTR2, PHEX, PHOX2B, PIANP, PIGV, PIK3R6,
PLA2G3, PLAAT3, PLAAT5, PLAC9, PLAGL1, PLBD1, PLCB1, PLCE1, PLCL2, PLD5, PLEKHA7, PLK5, PLLP, PLP1, PLPP4, PLPPR1, PLPPR4, PLPPR5, PLRG1, PLXDC1, PNCK, PNMA3, PNMA8A, PNMT, PNPLA4,
PODN, PODXL, POM121L2, POMK, PON3, POPDC1-AS1, POSTN, POU2F2, PPFIA2, PPFIBP1, PPIL1, PPM1N, PPP1R1B, PPP1R1C, PPP1R36, PPP1R3B, PPP1R3C, PPT1, PRAF2, PRDM14, PRDM16-DT, PREX1, PRIMA1, PRKAA2, PRKAG2,
PRKCG, PRKD1, PRKG1, PRMT9, PROK1, PROK2, PROM1, PROP1, PRPH2, PRR11, PRR29, PRR35, PRRT2, PRRT4, PRRX1, PRSS54, PRUNE2, PSD3, PSKH2, PSMA3-AS1, PSMB8, PSMD14, PTCH2, PTCHD4, PTER,
PTGDR, PTGDR2, PTGER3, PTPRB, PTPRE, PTPRN2, PTPRO, PTPRR, PTPRT, PUM2, PURG, PVALEF, PVR, QNG1, QPCT, RAB11FIP4, RAB19, RAB33A, RAB3C, RAB6C, RAB6D, RAD51L3-RFFL, RALB, RANBP3L, RAP1GAP,
RARRES1, RASD1, RASEF, RASGEF1A, RASGRF1, RASGRP1, RASL10A, RASL11B, RBFOX1, RBM24, RBM41, RBP7, RD3, RDH13, RDH5, REEP1, REEP2, RELN, REM1, RERG, RET, RETREG1, REX1BD, RFLNA, RFPL4B,
RFX8, RGMA, RGR, RGS14, RGS16, RGS21, RGS22, RGS7BP, RGSL1, RHBDL2, RHBG, RIBC2, RIC3, RIMKLA, RIPOR2, RIPPLY3, RLN1, RMST, RNASE9, RNASEL, RNF121, RNF125, RNF157, RNF175, RNF183,
RNF212, RNF222, RNF25, RNF43, RNLS, ROBO4, ROCK1P1, RP11-165H20.1, RP1L1, RPH3A, RPL13AP3, RPL17, RPL17-C18orf32, RPL18, RPL36, RPL36A, RPL36A-HNRNPH2, RPL41, RPS6KA2, RPS6KL1, RPSA, RRAD, RRAGD, RRP7A, RTL5,
RTN1, RTN4RL1, RTN4RL2, RUFY4, RUMY4, RUNDC3B, RYR3, S100A8, S100B, S1PR1, SACS, SAMD12-AS1, SAMD14, SAMD15, SAMD5, SARM1, SAXO5, SCARB1, SCG3, SCGN, SCIN, SCLT1, SCML2, SCN4B, SCNN1A,
SCNN1B, SCRN1, SCTR, SCUBE1, SDC4P, SDHAF3, SDHAP3, SEC14L4, SEC23IP, SELENBP1, SELENOH, SELL, SEMA3B, SEMA3E, SENP1, SEPTIN2, SERP2, SERPINA12, SERPINA5, SERPINB9, SERPINE3, SERTM2, SEZ6L2, SFMBT2, SFRP4,
SFTPA2, SGCG, SGIP1, SGTA, SH3BGRL3, SH3GL3, SHBG, SHISA2, SHISA4, SHISAL2A, SHROOM3, SHTN1, SIAE, SIAH3, SKA2, SKAP1, SKP1P2, SLA, SLC11A1, SLC13A1, SLC13A5, SLC14A2, SLC16A12, SLC16A14, SLC16A6,
SLC16A9, SLC17A1, SLC17A2, SLC17A8, SLC18A2, SLC22A17, SLC23A3, SLC24A3, SLC25A35, SLC25A37, SLC25A47, SLC25A48, SLC26A4, SLC26A8, SLC27A2, SLC2A10, SLC2A14, SLC30A2, SLC34A3, SLC35D3, SLC35F1, SLC35G2, SLC38A8, SLC39A12, SLC39A2,
SLC39A8, SLC40A1, SLC44A3, SLC46A2, SLC47A1, SLC49A3, SLC4A2, SLC4A4, SLC51A, SLC5A5, SLC5A7, SLC60A1, SLC60A2, SLC61A1, SLC66A1LP, SLC67A2, SLC6A13, SLC6A20, SLC6A4, SLC7A10, SLC7A14, SLC7A3, SLC7A4, SLC7A8, SLC8A3,
SLC9A2, SLC9A5, SLC9A9, SLCO2B1, SLFN11, SLIRP, SLIT2, SLITRK4, SMAD9, SMC1B, SMCO2, SMCO4, SMIM10L2A, SMIM19, SMIM43, SMO, SMOC2, SNAI3, SNCAIP, SNED1, SNORA13, SNORA26, SNORA31, SNORA36A, SNORA38,
SNORA3B, SNORA50A, SNORA51, SNORA6, SNORA65, SNORA67, SNORA74A, SNORA7A, SNORA81, SNORD101, SNORD105, SNORD113-7, SNORD114-6, SNORD117, SNORD126, SNORD16, SNORD18B, SNORD1C, SNORD45A, SNORD48, SNORD54, SNORD59A, SNORD59B, SNORD60, SNORD81,
SNORD93, SNRNP40, SNTG2, SNTN, SNX12, SNX16, SNX32, SOBP, SOCS1, SOD3, SOFU1, SORBS2, SORCS1, SOX18, SOX5, SP7, SPA17, SPAG1, SPATC1L, SPATS1, SPDYA, SPEF1, SPEF2, SPIN2A, SPINK2,
SPMIP3, SPRNP1, SPTBN4, SPZ1, SRRM4, SST, ST3GAL2, ST8SIA1, ST8SIA4, STAB2, STAMBPL1, STARD6, STARD8, STEAP4, STING1, STK3, STK32A, STK32C, STK36, STK38, STMN4, STON2, STX18, STYK1, SUB1,
SUGT1P3, SULT2A1, SUMF1, SUN3, SUPT20H, SUPT7L, SV2A, SV2B, SV2C, SVEP1, SYBU, SYNDIG1, SYNE3, SYNE4, SYNGR1, SYPL2, SYT5, TACC1, TACR1, TACR3, TAF1C, TAF6L, TAFA4, TAMALIN, TAS1R2,
TAS2R38, TAT, TAX1BP1, TBC1D10B, TCEA3, TCEAL6, TCEAL9, TCERG1L, TCF24, TDRD1, TDRKH, TEAD2, TEKT3, TEKTL1, TELO2, TEP1, TERT, TESPA1, TGM5, THBD, THPO, THRA, THSD7A, THTPA, TIAM2,
TIMP4, TLCD4-RWDD3, TLE1, TLE2, TLN2, TLR2, TM6SF2, TM7SF2, TMC5, TMCC2, TMED11P, TMEFF2, TMEM100, TMEM109, TMEM114, TMEM125, TMEM132C, TMEM132E, TMEM140, TMEM145, TMEM170B, TMEM184C, TMEM196, TMEM244, TMEM277P,
TMEM35A, TMEM45B, TMEM62, TMEM67, TMEM72, TMEM9, TMPRSS11BNL, TMPRSS2, TMSB4X, TMT1B, TNFSF13B, TNFSF15, TNFSF8, TNR, TNS1, TOMM20L, TOP1P2, TOP3B, TPD52L1, TPH2, TPK1, TPM3, TPPP, TPPP2, TPPP3,
TPRXL, TRAF5, TRANK1, TRERF1, TRHDE, TRIM2, TRIM67, TRO, TRPA1, TRPC7, TRPM6, TSEN2, TSHR, TSKS, TSLP, TSPEAR, TSPYL3, TSPYL5, TSSC4, TTC23L, TTC28, TTC9, TTF1, TTLL11, TTLL3,
TTLL9, TUBA1A, TUBA8, TWIST2, TXLNB, TYW2, TYW3, UBA2, UBA5, UBL7, UBLCP1, UBR1, UCHL1, UCP1, UGT1A8, UGT3A1, UGT3A2, UNC5C, UPK3A, UQCC1, USP1, USP26, USP44, VASH1, VGLL3,
VIPR2, VLDLR, VMO1, VPS41, VSIG1, VWA3B, VWA5A, VWA5B1, WBP1, WDR11, WDR17, WDR35, WDR72, WDR86, WDR87, WDR93, WEE2, WFDC2, WFDC5, WFDC6, WNK2, WNK4, WNT10A, WNT3, WNT3A,
WNT5B, WNT6, WRN, XKRX, ZAP70, ZBED6, ZBTB16, ZBTB8B, ZC2HC1A, ZCCHC17, ZDHHC11, ZDHHC15, ZDHHC9, ZFP69B, ZFYVE28, ZIK1, ZKSCAN4, ZMAT4, ZMYND12, ZMYND15, ZNF20, ZNF221, ZNF227, ZNF232, ZNF25,
ZNF284, ZNF287, ZNF319, ZNF385B, ZNF502, ZNF518B, ZNF550, ZNF575, ZNF585B, ZNF599, ZNF648, ZNF660, ZNF662, ZNF695, ZNF704, ZNF77, ZNF793, ZNF804A, ZNF804B, ZNF853, ZNF875, ZNF883, ZPBP, ZSCAN12
